Organism: Homo sapiens
Source: Enrichr library Orphanet Augmented 2021
Set type: genes associated with a disease
Resource: http://www.orphadata.org/

Genes (101):
- AIMP1 (aminoacyl tRNA synthetase complex interacting multifunctional protein 1)
- AK6 (adenylate kinase 6)
- ALG5 (ALG5 dolichyl-phosphate beta-glucosyltransferase)
- ARF4 (ARF GTPase 4)
- ARL1 (ARF like GTPase 1)
- ARV1 (ARV1 fatty acid homeostasis modulator)
- C1GALT1C1 (C1GALT1 specific chaperone 1)
- CETN3 (centrin 3)
- CHMP5 (charged multivesicular body protein 5)
- CISD2 (CDGSH iron sulfur domain 2)
- CNIH1 (cornichon family member 1)
- COX16 (cytochrome c oxidase assembly factor COX16)
- COX7A2 (cytochrome c oxidase subunit 7A2)
- CWC15 (CWC15 spliceosome associated protein)
- DAP3 (death associated protein 3)
- DLD (dihydrolipoamide dehydrogenase)
- DPM1 (dolichyl-phosphate mannosyltransferase subunit 1, catalytic)
- DPY30 (dpy-30 histone methyltransferase complex regulatory subunit)
- EIF2S1 (eukaryotic translation initiation factor 2 subunit alpha)
- EMC7 (ER membrane protein complex subunit 7)
- ERGIC2 (ERGIC and golgi 2)
- ERLEC1 (endoplasmic reticulum lectin 1)
- GHITM (growth hormone inducible transmembrane protein)
- HINT1 (histidine triad nucleotide binding protein 1)
- IER3IP1 (immediate early response 3 interacting protein 1)
- LSM3 (LSM3 homolog, U6 small nuclear RNA and mRNA degradation associated)
- LSM5 (LSM5 homolog, U6 small nuclear RNA and mRNA degradation associated)
- MCTS1 (MCTS1 re-initiation and release factor)
- MMADHC (metabolism of cobalamin associated D)
- MRPL1 (mitochondrial ribosomal protein L1)
- MRPL13 (mitochondrial ribosomal protein L13)
- MRPL32 (mitochondrial ribosomal protein L32)
- MRPL47 (mitochondrial ribosomal protein L47)
- MRPS18C (mitochondrial ribosomal protein S18C)
- MRPS22 (mitochondrial ribosomal protein S22)
- MRPS33 (mitochondrial ribosomal protein S33)
- MRPS35 (mitochondrial ribosomal protein S35)
- MTCH2 (mitochondrial carrier 2)
- NAA20 (N-alpha-acetyltransferase 20, NatB catalytic subunit)
- NDUFAF2 (NADH:ubiquinone oxidoreductase complex assembly factor 2)
- NDUFB3 (NADH:ubiquinone oxidoreductase subunit B3)
- NDUFS4 (NADH:ubiquinone oxidoreductase subunit S4)
- NIFK (nucleolar protein interacting with the FHA domain of MKI67)
- OCIAD1 (OCIA domain containing 1)
- OSTC (oligosaccharyltransferase complex non-catalytic subunit)
- PDIA6 (protein disulfide isomerase family A member 6)
- PIN4 (peptidylprolyl cis/trans isomerase, NIMA-interacting 4)
- PLRG1 (pleiotropic regulator 1)
- POLR2K (RNA polymerase II, I and III subunit K)
- POMP (proteasome maturation protein)
- PRDX4 (peroxiredoxin 4)
- PSMA2 (proteasome 20S subunit alpha 2)
- PSMA3 (proteasome 20S subunit alpha 3)
- PSMA4 (proteasome 20S subunit alpha 4)
- PSMA5 (proteasome 20S subunit alpha 5)
- PSMA6 (proteasome 20S subunit alpha 6)
- PSMB1 (proteasome 20S subunit beta 1)
- PSMC2 (proteasome 26S subunit, ATPase 2)
- PSMC6 (proteasome 26S subunit, ATPase 6)
- PSMD14 (proteasome 26S subunit, non-ATPase 14)
- PTS (6-pyruvoyltetrahydropterin synthase)
- PWP1 (PWP1 homolog, endonuclein)
- RARS1 (arginyl-tRNA synthetase 1)
- RBIS (ribosomal biogenesis factor)
- RPF2 (ribosome production factor 2 homolog)
- RPL26L1 (ribosomal protein L26 like 1)
- SELENOF (selenoprotein F)
- SELENOS (selenoprotein S)
- SF3B6 (splicing factor 3b subunit 6)
- SKIC8 (SKI8 subunit of superkiller complex)
- SMIM15 (small integral membrane protein 15)
- SNRPB2 (small nuclear ribonucleoprotein polypeptide B2)
- SNRPE (small nuclear ribonucleoprotein polypeptide E)
- SNRPG (small nuclear ribonucleoprotein polypeptide G)
- SNX4 (sorting nexin 4)
- SPCS2 (signal peptidase complex subunit 2)
- SRP54 (signal recognition particle 54)
- SRPRB (SRP receptor subunit beta)
- SSBP1 (single stranded DNA binding protein 1)
- STT3A (STT3 oligosaccharyltransferase complex catalytic subunit A)
- SUCLG1 (succinate-CoA ligase GDP/ADP-forming subunit alpha)
- TBCA (tubulin folding cofactor A)
- TIMM17A (translocase of inner mitochondrial membrane 17A)
- TIMMDC1 (translocase of inner mitochondrial membrane domain containing 1)
- TIPRL (TOR signaling pathway regulator)
- TMCO1 (transmembrane and coiled-coil domains 1)
- TMED10 (transmembrane p24 trafficking protein 10)
- TMED2 (transmembrane p24 trafficking protein 2)
- TMX2 (thioredoxin related transmembrane protein 2)
- TOMM5 (translocase of outer mitochondrial membrane 5)
- TRMT10A (tRNA methyltransferase 10A)
- TRMT10C (tRNA methyltransferase 10C, mitochondrial RNase P subunit)
- TXNDC17 (thioredoxin domain containing 17)
- TXNDC9 (thioredoxin domain containing 9)
- UQCRQ (ubiquinol-cytochrome c reductase complex III subunit VII)
- VTA1 (vesicle trafficking 1)
- YAE1 (YAE1 maturation factor of ABCE1)
- YIPF5 (Yip1 domain family member 5)
- ZC3H15 (zinc finger CCCH-type containing 15)
- ZCRB1 (zinc finger CCHC-type and RNA binding motif containing 1)
- ZMPSTE24 (zinc metallopeptidase STE24)

Gene set: Cerebrofaciothoracic dysplasia ORPHA:1394
